microRNA: gga-miR-1731-5p
Species: Gallus gallus
Database: miRDB v6.0
Method: targets predicted by MirTarget, scored from 50 to 100; a score above 80 is most likely real

Predicted targets, score 80 to 90 (11):
B3GALT6, TRIP12, SLC9A3, IRF2BP2, BMP5, FADD, RPN2, PRIM2, HGF, MEGF10, BRD1

Predicted targets, score 90 to 100 (3):
DYNC2H1, PKD2L2, PTPN11

Transcript models since retired from RefSeq, score 80 or more (12):
XM_004942988, XM_015284514, XM_015284515, XM_015284526, XM_015284633, XM_015290845, XM_015290847, XM_015290848, XM_015290852, XM_015290853, XM_015296358, XM_422361
